# nagpa

Organism: Homo sapiens
Source: Harmonizome dataset GeneRIF Biological Term Annotations
Set type: biological term
Association: gene-biological term associations from literature-supported statements describing functions of genes
Measurement: association by literature curation

N-acetylglucosamine-1-phosphodiester alpha-N-acetylglucosaminidase. Hydrolases are transported to lysosomes after binding to mannose 6-phosphate receptors in the trans-Golgi network. This gene encodes the enzyme that catalyzes the second step in the formation of the mannose 6-phosphate recognition marker on lysosomal hydrolases. Commonly known as 'uncovering enzyme' or UCE, this enzyme removes N-acetyl-D-glucosamine (GlcNAc) residues from GlcNAc-alpha-P-mannose moieties and thereby produces the recognition marker. This reaction most likely occurs in the trans-Golgi network. This enzyme functions as a homotetramer of two disulfide-linked homodimers. In addition to having an N-terminal signal peptide, the protein's C-terminus contains multiple signals for trafficking it between lysosomes, the plasma membrane, and trans-Golgi network. [provided by RefSeq, Jul 2008] (NCBI Entrez Gene Database, 51172)

Genes (5):
GNPTAB, FOXP2, NAGPA, GNPTG, CNTNAP2
